Phenotype: endoplasmic reticulum morphology: abnormal (4-oxopentanoic acid)
Species: Saccharomyces cerevisiae S288C
Database: Saccharomyces Genome Database phenotype annotations
Parent terms: is a endoplasmic reticulum morphology: abnormal

Genes whose perturbation gives this phenotype (1):
- HMX1 (Hmx1p): null, classical genetics, increase in the proportion of cells with ER damage in the null mutant (10.75% to 51.86%) treated wit PMID:38989024
